Transcription factor: ETV7 (ETS variant transcription factor 7)
Species: Homo sapiens
Database: ChEA3 tissue library, osteoblast
Content: genes co-expressed with the factor in samples of this tissue

Co-expressed genes (300):
PNKD DPM3 TNFSF10 NTHL1 RNASEH2C VAMP5 H2AJ CNFN LAMTOR4 NAA38 NDUFA2 IFI27L1 GCHFR TREM2 MRPL34 TUSC2 AC241585.1 LAGE3 CKS2 PI3 THYN1 TMEM256 IFI27L2 ENHO ACOT8
PSMB10 NDUFA3 COX14 POLR1H RP4-765C7.2 RPP25L COA3 COPS9 COX5B RPA3 PFDN5 HMSD PSME2 RP11-452G18.2 MRPL16 EXOSC7 DEFT1P MRPL53 ECSCR UQCC2 KRT78 ZNHIT3 GPR87 SPR BID
UQCRQ BEX2 RXRG B9D1 H2AC25 IFI27 SIVA1 AC245100.1 UBL5 H2BC9 NDUFA13 TM7SF2 SMIM26 UQCR10 APOC1 HINT2 CCL11 LSM6 RPL41 DHRS7B HSCB RPL39L CCDC63 CCM2L CRYBG2
CYBA IGBP1 DEFA1 RPS29 MRPL27 TRAPPC2L CXCL11 DDT UQCC3 DPY30 DHDH NDUFB7 MRPS22 CSF2 MRPS23 RPS18 PFDN4 SCAND1 DCXR MRPL46 SERPINB4 BCL2A1 CCL3 ZSWIM7 RPL37A
ZMAT5 ELOB MESP1 MRPL52 TMEM160 ROMO1 RHOV DMAC1 EXOSC1 COX6A1 UQCRH FAM241B TIMM8B ZSCAN16 EMC9 KRABD1 MRPL33 COA4 TEN1 PECAM1 ITGA2B COA5 RBP7 TOMM5 DNPH1
PTPMT1 PHPT1 BAD COX7B FMC1 NUP37 CARD16 OXLD1 PFDN6 COX6B1 ATP5MF RPL30 SNRPG MRPL41 RPP21 RNF181 HHEX COX7A2 TRIAP1 TMEM258 NDUFB11 PARD6A EXOSC4 BLOC1S1 CWC15
RPS15A ZNHIT2 PTTG1 COX4I1 APIP MEA1 RPL38 ATP5MG MRPL57 STRA13 COX7C RPL32 TCEAL7 CKLF MRPL22 TZMP1 POLR2F UQCR11 RPL31 MTLN RANGRF RPL39 SNRPD2 PHYHIP MAIP1
PET100 POLR2I COMMD1 RPS19 PSMA2 NDUFV2 NUDT5 CIAO2A SDHAF2 BOLA2B SURF2 CLPSL1 SAC3D1 MRPL51 NDUFB4 MRPL23 MACROD1 UXT PLAAT4 NDUFB1 SURF1 TOMM6 TMEM14C RPS28 CHCHD5
AC090498.1 SMDT1 ISG20 ZNF593 POLR2H MRPL54 TMSB15B NFU1 MRPL14 MTHFS RPS2P46 GNGT2 NDUFA11 POLE4 UBXN1 ATP5PD VNN2 LSM3 NEDD8 MPND MYL6B BCO1 CIAO2B SNAPC5 ISG15
POLR2L TRAPPC6A RPS17 MCRIP2 KHDC1 SCNM1 GADD45GIP1 COX8A CENPW RBX1 PSPHP1 PPIH CENPM MRPS14 TRIM51 NT5C3B ITGAE CATSPER1 AIFM3 UQCC5 ATP5MJ RAB26 CDKN2A TNNI3 RAB5IF
MZT2A OIP5 WDR83 SPA17 PAM16 RPS15 FAM229B KRT222 PCLAF C5orf63 RPP30 MICOS10 PTRHD1 SARNP MRPL55 NDUFS6 ADGRE1 S100A13 GKAP1 MRPS24 BATF3 TMA7 PTRH2 SF3B5 C16orf95
FDX2 GLS2 ATP5MC1 CH17-472G23.2 RPL23AP42 TMEM38A H2BC11 LYRM4 PSMB8 SOD1 NEURL3 C19orf53 MED30 TMEM52 COMMD4 NCBP2AS2 NDUFA1 RGS10 ANAPC11 GAMT CCDC51 MIEN1 PSMB9 CHMP5 NDUFB8
